Set: response to ATP
Species: Homo sapiens
Database: Harmonizome dataset GO Biological Process Annotations 2025
Description: Any process that results in a change in state or activity of a cell or an organism (in terms of movement, secretion, enzyme production, gene expression, etc.) as a result of an ATP (adenosine 5'-triphosphate) stimulus. (Gene Ontology, GO_0033198)
Link: http://amigo.geneontology.org/amigo/term/GO:0033198
Set type: biological process
Association: gene-biological process associations from curated gene annotations
Measurement: association by literature curation

Genes (21):
- ABCC9 (ATP binding cassette subfamily C member 9)
- ASPH (aspartate beta-hydroxylase)
- CIB2 (calcium and integrin binding family member 2)
- ENPP1 (ectonucleotide pyrophosphatase/phosphodiesterase 1)
- HSP90B1 (heat shock protein 90 beta family member 1)
- KCNJ11 (potassium inwardly rectifying channel subfamily J member 11)
- NT5E (5'-nucleotidase ecto)
- P2RX3 (purinergic receptor P2X 3)
- P2RX4 (purinergic receptor P2X 4)
- P2RX7 (purinergic receptor P2X 7)
- P2RY1 (purinergic receptor P2Y1)
- P2RY12 (purinergic receptor P2Y12)
- P2RY2 (purinergic receptor P2Y2)
- P2RY4 (pyrimidinergic receptor P2Y4)
- PDXP (pyridoxal phosphatase)
- PPAN-P2RY11 (PPAN-P2RY11 readthrough)
- RYR3 (ryanodine receptor 3)
- SSH1 (slingshot protein phosphatase 1)
- TAF1 (TATA-box binding protein associated factor 1)
- TRPC3 (transient receptor potential cation channel subfamily C member 3)
- TRPV1 (transient receptor potential cation channel subfamily V member 1)
